GO term: snRNA transcription by RNA polymerase III
Species: Xenopus tropicalis
Database: Gene Ontology annotations
Description: The synthesis of small nuclear RNA (snRNA) from a DNA template by RNA Polymerase III (Pol III), originating at a Pol III promoter.
Identifier: GO:0042796
Synonyms: snRNA transcription from Pol III promoter; snRNA transcription from RNA polymerase III promoter
Parent terms: is a transcription by RNA polymerase III; is a snRNA transcription
Aspect: biological process
Evidence codes: IBA biological aspect of ancestor

Genes annotated directly: involved in, IBA (6):
ice1 ice2 polr3b snapc1 snapc3 snapc4
